hypertension
Rattus norvegicus, Rat Genome Database disease ontology annotations

An artery disease characterized by chronic elevated blood pressure in the arteries.

Identifier: DOID:10763
Synonyms: high blood pressure; high blood pressures; HTN; hyperpiesia; vascular hypertensive disorder
Parent terms: is a artery disease
Child terms with annotated genes: hypertension and brachydactyly syndrome (1); malignant hypertension (7); essential hypertension (48); secondary hypertension (92); hypertensive retinopathy (2); pulmonary hypertension (334); Pregnancy-Induced Hypertension (173); Hypertension, Early-Onset, Autosomal Dominant, with Severe Exacerbation in Pregnancy (1); Masked Hypertension (1); Hypertension Resistant to Conventional Therapy (2); Diastolic Hypertension, Resistance to (1)
Further genes annotated only to more specific terms: 370
Evidence codes: HEP high-throughput expression pattern; IAGP association of genotype and phenotype; IDA direct assay; IEP expression pattern; IMP mutant phenotype; ISO sequence orthology; ISS sequence or structural similarity

Genes annotated directly (539):
- Abat: IDA PMID:1570022
- Abcc1: ISO from CTD PMID:17272743
- Abcc8 (ATP binding cassette subfamily C member 8): ISO PMID:11030411
- Abcc9: IEP PMID:15964031; IEP PMID:18471810
- Abo: susceptibility, ISO PMID:32379894
- Ace: IDA PMID:17392119; IEP PMID:16203874; ISO from GAD PMID:15118671; 1 more | susceptibility, ISO PMID:17283861 | treatment, IEP PMID:30127255; IMP PMID:24342267; IMP PMID:3006710; 1 more
- Ace2: IEP PMID:12075344; IEP PMID:20854846; ISO from CTD PMID:12075344; 1 more | treatment, IEP PMID:17345786; ISO PMID:16788004
- Acsm3: IAGP PMID:8094726; IAGP PMID:8507454
- Actc1: IEP PMID:16343576
- Ada: IDA PMID:9605386
- Adamts16: IMP PMID:23185005
- Adamts16<em1Bj>: IMP PMID:23185005
- Adcy5 (adenylate cyclase 5): IEP PMID:12717102; ISO from CTD PMID:12717102
- Add1: IAGP PMID:15474463; IDA PMID:8543181; ISO from CTD PMID:15773232; 1 more
- Add2: IDA PMID:2059221; ISO from GAD PMID:15118671; ISO PMID:24652215
- Add3: IDA PMID:12364392
- Adipoq: ISO from CTD PMID:12860835
- Adm: IEP PMID:16450076; ISO PMID:16625237
- Adora1: IMP PMID:8998253 | treatment, IDA PMID:9597368
- Adora2a: ISO from GAD PMID:15118671
- Adra1a: IEP PMID:16371063; ISO PMID:19011682
- Adra1b: ISO PMID:16095979
- Adra2a (adrenoceptor alpha 2A): IEP PMID:20691504; ISO from CTD PMID:10694191
- Adra2b: IMP PMID:17070424; ISO PMID:18953403
- Adrb1: IEP PMID:19060223; ISO from CTD PMID:10673262; ISO PMID:20398560
- Adrb2: IEP PMID:2471888; ISO from GAD PMID:15118671; ISO PMID:16041242; 2 more | susceptibility, ISO PMID:16685203
- Adrb3 (adrenoceptor beta 3): ISO PMID:10981554
- Ager: IEP PMID:19018797; ISO from CTD PMID:32147540
- Agt: IDA PMID:21865264; IDA PMID:24342267; IEP PMID:12468106; 7 more | susceptibility, ISO PMID:16739866; ISO PMID:17161775; ISO PMID:17334527 | treatment, IEP PMID:33364953; IMP PMID:19932924
- Agtr1a: IEP PMID:8181542; IMP PMID:21040717; IMP PMID:21346625; 3 more | susceptibility, ISO PMID:16519598 | treatment, IEP PMID:30127255
- Agtr1b: IEP PMID:10994756; ISO from CTD PMID:22728133
- Agtr2: IEP PMID:11924718; IMP PMID:19680135; IMP PMID:21040717; 1 more
- Agtrap: IEP PMID:18725581
- Agxt2: ISO PMID:33879046
- Ahcy (adenosylhomocysteinase): ISO PMID:16815886
- Ahr: ISO from CTD PMID:21115475 | treatment, IEP PMID:23528973; IEP PMID:30127255; IEP PMID:31489946; 1 more
- Ahrr: treatment, IEP PMID:30127255; IEP PMID:31489946
- Aif1: ISO from CTD PMID:32147540
- Akt1: IDA PMID:23323219
- Akt2: IEP PMID:12902546
- Alad: ISO from CTD PMID:20123609
- Alb: ISO from CTD PMID:2526952
- Aldh2: susceptibility, ISO PMID:11510748
- Alox12: IEP PMID:16445702
- Alox15: ISO from CTD PMID:22467300
- Alox5 (arachidonate 5-lipoxygenase): IDA PMID:16331105
- Angpt1: ISO PMID:16942942; ISO PMID:18285514
- Anxa1: IEP PMID:16109804; ISO from CTD PMID:22228705
- Aoc1: ISO from CTD PMID:6218830
- Aoc3: ISO from CTD PMID:23154672
- Apln: IEP PMID:15664402
- Apoa1: IEP PMID:23401751; ISO from CTD PMID:18224302
- Apob: ISO from GAD PMID:15118671
- Apoe: ISO from GAD PMID:15118671; ISO from CTD PMID:20720404 | onset, IEP PMID:20585107
- App: IEP PMID:29713228
- Aqp1: IEP PMID:20156423; ISO from CTD PMID:22228705
- Aqp2: IEP PMID:16582573; IEP PMID:16788141
- Aqp4: IEP PMID:20156423
- Ar: IDA PMID:15746697; ISO from CTD PMID:10523385 | treatment, IMP PMID:12397037
- Arg1: IEP PMID:17223136; IMP PMID:18475148
- Arg2 (arginase 2): IEP PMID:17223136; IEP PMID:20039818; IMP PMID:18475148
- Arhgdia: IEP PMID:19689474; IEP PMID:25164814
- Arid1b: treatment, IEP PMID:17489020
- Arnt: treatment, IEP PMID:23528973; IEP PMID:31489946
- Arrb2: IEP PMID:27861247
- Atf2: IDA PMID:11358932
- Atg7: IEP PMID:24119246
- Atox1: ISO from CTD PMID:22753205
- Atp1a1: IAGP PMID:8082931; ISO from CTD PMID:23416519
- Atp1a2: IEP PMID:11768735; ISO from CTD PMID:16166162; ISO PMID:16243970 | susceptibility, ISO PMID:11257061
- Atp2a3: IEP PMID:11208768
- Atp2b1: IEP PMID:20137670; ISO from CTD PMID:19430479
- Atp2b3 (ATPase plasma membrane Ca2+ transporting 3): ISO from CTD PMID:23416519
- Atp5f1a (ATP synthase F1 subunit alpha): IEP PMID:24388463
- Atp6ap2: IEP PMID:21321306
- Avp: IEP PMID:12623976; IEP PMID:16582573; ISO from CTD PMID:1663982
- Avpr1a (arginine vasopressin receptor 1A): IEP PMID:15475662; IEP PMID:15657301; ISO PMID:17653244
- Avpr2: severity, IDA PMID:12072411
- B2m (beta-2 microglobulin): ISO PMID:15957539
- Bad: treatment, IEP PMID:20065158
- Bax: treatment, IEP PMID:20065158
- Bche: ISO PMID:12387587
- Bcl2: ISO from CTD PMID:10075388 | treatment, IEP PMID:20065158
- Bdkrb1: IEP PMID:12025958; IMP PMID:17988733; ISO PMID:15643125
- Bdkrb2: IEP PMID:11934804; IEP PMID:12025958; ISO from CTD PMID:10614985; 2 more
- Becn1: IEP PMID:23499735
- Bmal2: ISO PMID:17728404
- Bmp2: treatment, IEP PMID:33364953
- Brca1: treatment, ISO PMID:24239235
- Brs3: ISO PMID:9367152
- C3: IEP PMID:22416803
- Cacna1c: ISO from CTD PMID:22949532
- Cacna2d1: ISO from CTD PMID:22949532
- Cacnb2: susceptibility, ISO PMID:24338417
- Calca: ISO from CTD PMID:1849535
- Capn6: IEP PMID:15665521
- Capn9: IEP PMID:15665521
- Casp3: IEP PMID:27929425 | treatment, IDA PMID:20065158
- Casp8: IEP PMID:27929425
- Casp9: IEP PMID:27929425
- Cast: IEP PMID:15665521
- Cat: IEP PMID:16716903; ISO from CTD PMID:11479740
- Cav1: IEP PMID:17986358; ISO from CTD PMID:1798635
- Cbs: ISO from CTD PMID:18224302
- Ccl2: IEP PMID:17989143; IEP PMID:18459944; ISO from CTD PMID:20667508 | ameliorates, IEP PMID:25715999 | treatment, IDA PMID:17922026
- Ccl28: IEP PMID:19829664
- Ccl5: ISO PMID:15668187
- Ccn2: ISO from CTD PMID:16685210
- Ccne1: IEP PMID:12847112
- Ccr5: IEP PMID:20044442; ISO PMID:12680626
- Cd14: ISO PMID:22072187
- Cd36: IEP PMID:18587397; ISO from CTD PMID:18587397
- Cd82 (Cd82 molecule): IEP PMID:10321446
- Cdkn2a: IEP PMID:18504326
- Cdo1: IEP PMID:6726227
- Cela2a: ISO from CTD PMID:21602471; ISO from ClinVar PMID:31358993
- Chga: IEP PMID:10803489; ISO PMID:10803489; ISO PMID:20729505; 1 more
- Chi3l1: IEP PMID:18703386
- Chst12: IEP PMID:25001272
- Clcn2: ISO from ClinVar
- Clcnka: ISO from CTD PMID:18480177
- Clcnkb (chloride voltage-gated channel Kb): ISO PMID:15148291
- Cldn16: IDA PMID:16959063
- Clock: IEP PMID:22076133
- Clu (clusterin): ISO PMID:15925890
- Cma1: ISO from CTD PMID:14620933
- Cnr1: IMP PMID:19133994
- Col1a1: ISO from CTD PMID:11682445
- Col3a1: ISO from CTD PMID:11682445
- Col4a5: ISO from ClinVar PMID:11223851
- Col5a2 (collagen type V alpha 2 chain): ISO from ClinVar
- Col6a3: ISO PMID:30226566
- Comt: IDA PMID:17510509; IEP PMID:14714585; IEP PMID:17978496 | susceptibility, ISO PMID:17143180
- Corin: ISO PMID:16216958; ISO PMID:17485366
- Cox5b: IEP PMID:16132109
- Cps1: IEP PMID:19135993
- Creb1: treatment, IDA PMID:21697807
- Crhr1: IDA PMID:11036160
- Crhr2: ISO from CTD PMID:10742107
- Crp: IEP PMID:19905982; ISO from CTD PMID:14620923; ISO PMID:19056836; 1 more
- Ctf1: IEP PMID:8604995; ISO PMID:15716706
- Ctsc: IEP PMID:657443
- Cxcl2 (C-X-C motif chemokine ligand 2): ISO from CTD PMID:22352330
- Cxcr2: ISO from CTD PMID:27678262
- Cyba (cytochrome b-245 alpha chain): IDA PMID:17109653; IEP PMID:20018820; ISO PMID:12729892; 1 more
- Cybb: IEP PMID:12472782; ISO from CTD PMID:16685210
- Cyp11a1: IEP PMID:16116051
- Cyp11b1: IAGP PMID:7981756; IEP PMID:19837774
- Cyp11b2: IEP PMID:19837774; IMP PMID:18495825; ISO PMID:10024332
- Cyp11b3: ISO from ClinVar
- Cyp19a1: IEP PMID:19228890
- Cyp1a1: ISO from CTD PMID:20634294; ISO PMID:20634294 | treatment, IEP PMID:23528973; IEP PMID:30127255; IEP PMID:31489946
- Cyp1b1: treatment, IEP PMID:23528973
- Cyp2c11: IEP PMID:18829737; ISO PMID:19669737
- Cyp2j4 (cytochrome P450, family 2, subfamily j, polypeptide 4): ISO PMID:20501636 | susceptibility, ISO PMID:17286575
- Cyp2r1: ISO PMID:24974252; ISO PMID:28760944; ISO PMID:30192652; 1 more
- Cyp4a1: IEP PMID:16339392; IEP PMID:18952718; ISO PMID:16144986
- Cyp4a8: IEP PMID:16339392; IEP PMID:18952718
- Cyp4f1: IEP PMID:16182239
- Dbh: IEP PMID:20596792 | resistance, ISO PMID:20814407
- Dchs1: ISO from ClinVar PMID:25741868
- Ddah1: susceptibility, ISO PMID:16444868
- Dio2: susceptibility, ISO PMID:17224473
- Drd1 (dopamine receptor D1): ISO PMID:10948075; ISO PMID:8636408
- Drd2: ISO PMID:11494094; ISO from CTD PMID:11566895; ISO PMID:15939106
- Drd3: IDA PMID:11675403
- Drd5 (dopamine receptor D5): ISO PMID:12486173
- Dusp1: IEP PMID:9231829
- Dusp5: ISO from CTD PMID:25397684
- Dynll1: treatment, IMP PMID:24035314
- Ece1: IDA PMID:12193123; IEP PMID:10894793; ISO from CTD PMID:12566389
- Edn1: IEP PMID:20733093; ISO from CTD PMID:10474778; ISO PMID:11078355; 2 more
- Edn2: ISO PMID:10489105; ISO PMID:10976780; ISO PMID:15007037
- Edn3: ISO from CTD PMID:2059916
- Ednra: IDA PMID:16157796; IEP PMID:20144075; ISO from CTD PMID:12600921; 1 more
- Ednrb: IEP PMID:20144075; IMP PMID:10749572
- Egfr: IEP PMID:15827348
- Egln1: IMP PMID:22686466
- Eif4g2: IEP PMID:12708758
- Eln (elastin): ISO from CTD PMID:17039479
- Emilin1: ISO PMID:16530041
- Eng: IEP PMID:19829664
- Eno1: IEP PMID:16485256
- Eno2: severity, ISO PMID:21130083
- Entpd2: IEP PMID:20655932
- Ep300: IEP PMID:18292809
- Ephx2: IDA PMID:16157792; IMP PMID:21720266; ISO PMID:19553349 | susceptibility, ISO PMID:20065888
- Epo: ISO from CTD PMID:10694834
- Epor: susceptibility, ISO PMID:19458615
- Erap1: ISO from CTD PMID:13678427
- Esr2: IMP PMID:23608653; ISO PMID:11185739; ISO PMID:11799247; 1 more
- F11: ISO from CTD PMID:6383834
- F11r: IEP PMID:17420334 | susceptibility, ISO PMID:18067551
- F12: ISO from CTD PMID:6383834
- F2r: IDA PMID:9168786
- F3: treatment, IEP PMID:21423288
- F7: IEP PMID:812575; ISO PMID:10450539; ISO PMID:8123879
- Fabp1: ISO PMID:15830271
- Fabp3: susceptibility, ISO PMID:18437121
- Fadd: treatment, IEP PMID:24355328
- Fads1: IEP PMID:12144877
- Fah: IEP PMID:15731461
- Fbn1: IEP PMID:16380460
- Fgf2: IEP PMID:17562191
- Fgf21: ISO from CTD PMID:29706566
- Fmo3: ISO PMID:9536088
- Fn1: IAGP PMID:11682445; IEP PMID:11907153; ISO from CTD PMID:11682445
- Fndc5: ISO from CTD PMID:32165127
- Fos: IEP PMID:16696897; ISO from CTD PMID:12044476
- Foxp3: treatment, IEP PMID:24420551
- Fto: ISO PMID:20031594; ISO PMID:31801409
- Fxyd2: ISO from CTD PMID:22228705
- Gabbr1: IEP PMID:18338268
- Gad1 (glutamate decarboxylase 1): ISO from CTD PMID:32165127
- Gal: IEP PMID:15275958; ISO from CTD PMID:10818254
- Gata5: susceptibility, ISO PMID:26617239
- Gba1: ISO from ClinVar PMID:10079102
- Gcg: ISO from CTD PMID:22228705
- Gch1: IEP PMID:12623977; IMP PMID:15167268; ISO from CTD PMID:12855421 | sexual dimorphism, ISO PMID:17717598 | treatment, IDA PMID:33857222; ISO PMID:12925450
- Gck: susceptibility, ISO PMID:9324112
- Gclc: ISO from CTD PMID:22228705
- Ghsr: ISO PMID:24760503
- Gja1: IEP PMID:16448880; ISO from CTD PMID:16448880 | treatment, IEP PMID:23719203
- Gja4: ISO from CTD PMID:16448880
- Gja5: IEP PMID:11821709; ISO from CTD PMID:19109587 | treatment, IDA PMID:19686729
- Gjc1: ISO from CTD PMID:19109587
- Glcci1: ISO PMID:29224020
- Glce: ISO PMID:27699767
- Glp1r: IDA PMID:12093887; ISO from CTD PMID:22228705
- Gnai2: IMP PMID:27912212 | treatment, IEP PMID:15106810
- Gnai3: treatment, IEP PMID:15106810
- Gnas: ISO PMID:12215464; ISO from GAD PMID:15118671; ISO from CTD PMID:9506701
- Gnb3: ISO from CTD PMID:15961981 | susceptibility, ISO PMID:10526907; ISO PMID:11230982
- Gnrh1: ISO from CTD PMID:6350720
- Gp1ba: ISO from CTD PMID:22352330
- Gpx1: ISO PMID:17198913; ISO from CTD PMID:21593737 | treatment, IDA PMID:21210316; IEP PMID:23752977; IEP PMID:31572179
- Gpx3: ISO PMID:32034489 | susceptibility, ISO PMID:21933611 | treatment, IEP PMID:23528973
- Grk2: IEP PMID:10642272; ISO from CTD PMID:11901213 | treatment, IEP PMID:23913704
- Grk3: IEP PMID:26248277
- Grk5: IEP PMID:26248277
- Gsk3b: ISO from CTD PMID:22982863 | treatment, IEP PMID:22982863
- Gsr: ISO PMID:17198913 | treatment, IEP PMID:23528973
- Gsta5: ISO from CTD PMID:22228705
- Gstm1: IEP PMID:15699453
- Gstm2: IEP PMID:12624007; IEP PMID:18008142 | treatment, IEP PMID:23528973
- Gstm3: treatment, IEP PMID:23528973
- Gstp1 (glutathione S-transferase pi 1): ISO from CTD PMID:24915237
- Gstt1: ISO PMID:11477481; ISO from CTD PMID:22228705; ISO PMID:32034489
- Gstt2: ISO from CTD PMID:22228705
- Gucy1a1: ISO from CTD PMID:18339647
- H2ax: treatment, IDA PMID:24239235
- Havcr1: IEP PMID:23085980
- Hba-a2: sexual dimorphism, HEP PMID:27521802
- Hdac6: IEP PMID:23868068
- Hdac8: IEP PMID:28567090
- Hgf: ISO PMID:15127882 | susceptibility, ISO PMID:15127882
- Hif1a (hypoxia inducible factor 1 subunit alpha): IEP PMID:11882589; IEP PMID:16955051; ISO PMID:15862159; 1 more
- Hk2: treatment, IEP PMID:31572179
- Hmgb1: ISO from CTD PMID:32147540
- Hmox1: IDA PMID:12215473; ISO from CTD PMID:16959961 | susceptibility, ISO PMID:12872043 | treatment, ISO PMID:20836698
- Hp: IEP PMID:23401751; ISO from CTD PMID:16597321 | onset, ISO PMID:8228210 | susceptibility, ISO PMID:7606649
- Hrh2: ISO from CTD PMID:30310171
- Hrh3: IDA PMID:9050021; ISO from CTD PMID:9050021
- Hsd11b1: ISO from CTD PMID:15199296 | susceptibility, ISO PMID:15452033
- Hsd11b2: IEP PMID:10792625; IMP PMID:26077568; ISO from CTD PMID:11082157; 1 more
- Hsd11b2<em1Jmul>: IMP PMID:26077568
- Hsd17b4: IEP PMID:18430809
- Hsd3b1: IEP PMID:19228890 | susceptibility, ISO PMID:12054649
- Hsd3b2: IEP PMID:16116051
- Hspa8: ISO PMID:17341625
- Hspd1: IEP PMID:15729290; IEP PMID:18948349
- Hspg2 (heparan sulfate proteoglycan 2): IEP PMID:8225534
- Htr1b: IEP PMID:11882579
- Htr2a: ISO from GAD PMID:15118671 | susceptibility, ISO PMID:11378836
- Htr2b: ISO from CTD PMID:8627522
- Htra1: ISO PMID:21682878
- Icam1: ISO from CTD PMID:12149661; ISO PMID:18619052
- Ier3: ISO from CTD PMID:20713914
- Ifih1: ISO from ClinVar PMID:25741868
- Igf1: IAGP PMID:15996002; IEP PMID:8418983; ISO from CTD PMID:19502719 | severity, ISO PMID:16431135
- Igf1r: IEP PMID:21854769
- Igfbp2: IEP PMID:9396554
- Ikbkb: ISO from CTD PMID:27659729 | treatment, IEP PMID:19246475
- Il10: IEP PMID:19398662
- Il17a: ISO PMID:26502942
- Il1b: IDA PMID:21173343; IEP PMID:15894892; ISO PMID:15990729; 1 more
- Il1rn: IDA PMID:11585563 | susceptibility, ISO PMID:11840488
- Il6: ISO PMID:19043252; ISO PMID:26502942; ISO from CTD PMID:27292124 | susceptibility, ISO PMID:12846758
- Il6r: severity, ISO PMID:11778537
- Il6st: severity, ISO PMID:11778537
- Inppl1 (inositol polyphosphate phosphatase-like 1): ISO from CTD PMID:15220217; ISO PMID:15220217
- Ins2: IDA PMID:9095092; ISO from CTD PMID:18360027; ISO from CTD PMID:29211853
- Invs: ISO PMID:19177160
- Itga9: susceptibility, ISO PMID:20479155
- Itgav: IEP PMID:16380536
- Itm2b: ISO from CTD PMID:22228705
- Jun: IDA PMID:11358932; ISO from CTD PMID:24039778
- Kcna3: ISO PMID:24524604
- Kcna5: IEP PMID:11358947
- Kcnab1: IEP PMID:11358947
- Kcnj1: ISO from CTD PMID:22228705
- Kcnj11: IEP PMID:15964031
- Kcnj8: IDA PMID:16051697
- Kcnmb1: IDA PMID:14551242; IEP PMID:16814121; ISO PMID:16293791; 1 more
- Kcnn4 (potassium calcium-activated channel subfamily N member 4): ISO PMID:24524604; ISO PMID:26502942 | ameliorates, IMP PMID:25715999
- Kcnq1: IAGP PMID:16368876
- Kcnq1<dfk>: IAGP PMID:16368876
- Kdr: IEP PMID:15838270 | treatment, ISO PMID:20630084
- Kif6: susceptibility, ISO PMID:34961832
- Kl (Klotho): IDA PMID:10892340 | treatment, IEP PMID:21051829; ISO PMID:23225045
- Klk1: IEP PMID:15809361; ISO from CTD PMID:14568997 | susceptibility, ISO PMID:15905889
- Klk1b3: IAGP PMID:15809361
- Klk1c12: ISO PMID:15905889; ISO PMID:17272402
- Klkb1: ISO PMID:12716755
- Kng1 (kininogen 1): ISO from CTD PMID:7027322
- Kras: ISO PMID:15864294
- Kynu: IAGP PMID:11924719
- Ldha: treatment, IEP PMID:31572179
- Lep (leptin): IDA PMID:20059648; ISO from CTD PMID:12050272; ISO PMID:19204185
- Lepr: IAGP PMID:32710530; ISO PMID:10999797; ISO from CTD PMID:22949526 | disease progression, IMP PMID:27465994
- Lepr<em2Mcwi>: disease progression, IMP PMID:27465994
- Lgals3: treatment, IEP PMID:23117656
- Lhb: ISO from CTD PMID:6350720
- Lipe: ISO PMID:17318300
- Lipg: IDA PMID:15914124
- Lox: IDA PMID:24127; ISO PMID:8562290
- Lpl: ISO PMID:16132104; ISO from CTD PMID:22228705
- Lrp2: IDA PMID:10919857
- Ltf: ISO from CTD PMID:24587916
- Map1lc3a: IEP PMID:23499735
- Mapk8: IDA PMID:15302844
- Mas1: IMP PMID:21040717
- Mc2r: ISO from CTD PMID:11082157
- Mdh1: ISO from CTD PMID:22228705
- Mfn2: IEP PMID:25464244 | treatment, IEP PMID:27847271
- Mif: IDA PMID:19799867
- Mir145: ISO PMID:23339529
- Mir214: ISO PMID:30049682 | treatment, IMP PMID:30049682
- Mme: treatment, IMP PMID:12011651
- Mmp1: ISO PMID:15363819; ISO PMID:19506087
- Mmp2: IEP PMID:17977875; ISO PMID:16840178; ISO from CTD PMID:18836702
- Mmp7: IEP PMID:19398663 | treatment, IMP PMID:19398663
- Mmp9 (matrix metallopeptidase 9): IEP PMID:17977875; ISO PMID:15363819; ISO PMID:16840178; 1 more | susceptibility, ISO PMID:16780738
- Mov10: susceptibility, ISO PMID:24338417
- Moxd2: ISO from CTD PMID:3814904
- Msx2: IEP PMID:18270471
- Mtor: IDA PMID:23323219; ISO from CTD PMID:19289642
- Mtpn: IDA PMID:12031792; IEP PMID:12419325
- Mtr: ISO PMID:15148588
- Mttp: onset, ISO PMID:16328015
- Mybph: IAGP PMID:23460292
- Myd88: ISO from CTD PMID:27292124
- Myh7: IEP PMID:9686760; ISO from CTD PMID:32147540
- Myo6: IDA PMID:16107581
- Myod1: IEP PMID:22076133
- Ncf1: ISO from CTD PMID:16331104
- Ncf2: IEP PMID:19307699
- Nedd4l: ISO from CTD PMID:18524855
- Nfe2l2: ISO from CTD PMID:32165127 | treatment, IEP PMID:23528973; IEP PMID:23775684
- Nfkbia (NFKB inhibitor alpha): treatment, IEP PMID:19246475
- Ngf: IEP PMID:10797303
- Ngfr: IAGP PMID:8762194
- Nherf1: IEP PMID:15311100
- Nherf2: IEP PMID:15311100; ISO from CTD PMID:22228705
- Nisch (nischarin): IMP PMID:12021582
- Nos1 (nitric oxide synthase 1): IEP PMID:15775788; IEP PMID:15913838; IEP PMID:16093913; 2 more | treatment, IDA PMID:23201071; IEP PMID:31489946
- Nos2: IEP PMID:15773227; ISO from CTD PMID:18605955
- Nos3: IDA PMID:11882615; IEP PMID:18047920; IEP PMID:20813549; 2 more | treatment, IDA PMID:29285068; IEP PMID:29084084; IEP PMID:31489946
- Nox1: ameliorates, ISO PMID:16246966
- Nox4: IEP PMID:18418428; IMP PMID:26644237; ISO from CTD PMID:27659729
- Nphp3: ISO PMID:19177160
- Nppa: IEP PMID:20139323; ISO from CTD PMID:12940879; ISS from MouseDO
- Nppb: IEP PMID:11897768; ISO from CTD PMID:19219041 | susceptibility, ISO PMID:17554401 | treatment, IDA PMID:21403100
- Nppc: ISO PMID:12452325 | severity, ISO PMID:11775888
- Npr1: IAGP PMID:12511524; ISO from CTD PMID:20881240
- Npr3: ISO PMID:12872042
- Nptn: ISO from CTD PMID:22228705
- Npy: IEP PMID:18835922; IMP PMID:15699473; ISO PMID:11689216
- Npy1r: IMP PMID:15699473
- Nqo1: susceptibility, ISO PMID:25529925 | treatment, IDA PMID:21502369
- Nr2f2: IMP PMID:25687237
- Nr2f2<em1Mcwi>: IMP PMID:25687237
- Nr3c1: IMP PMID:20674672; ISO from CTD PMID:18434569; ISO PMID:20659135
- Ntm: treatment, ISO PMID:34231218
- Nudt1: IEP PMID:17280880
- Ogg1: susceptibility, ISO PMID:25529925
- Olr1: IEP PMID:9494115; ISO from CTD PMID:22352330
- Opa1 (OPA1, mitochondrial dynamin like GTPase): IEP PMID:24388463
- Orai1: ISO from CTD PMID:19897708
- Oxsr1: ISO from CTD PMID:22949526
- Oxt: IEP PMID:16157794; IMP PMID:18562099; ISO from CTD PMID:18562099
- Oxtr: IEP PMID:16157794
- Pappa: ISO PMID:12224070
- Pdgfb: IEP PMID:8869081
- Pdgfra: IEP PMID:1657776
- Pdgfrb: IEP PMID:12047046; IEP PMID:1657776
- Pgf: ISO PMID:12808329
- Pik3r1: IEP PMID:18300869; IMP PMID:19015400
- Pin1: ISO PMID:21810655
- Pkm: treatment, IEP PMID:31572179
- Plat: ISO from CTD PMID:22352330
- Plcd1: IDA PMID:1313006; IEP PMID:17198910
- Plekha7: ameliorates, IMP PMID:25136115
- Plekha7<em4Mcwi>: ameliorates, IMP PMID:25136115
- Plg: ISO from CTD PMID:6383834
- Pnmt: IEP PMID:20378607; ISO PMID:14553966
- Pomc: ISO from CTD PMID:10100081
- Pon1: ISO PMID:32034489
- Postn: IEP PMID:21712488
- Ppara: IEP PMID:19763017; ISO from CTD PMID:16054168 | treatment, IEP PMID:31489946; IMP PMID:15967866
- Pparg: IDA PMID:15970297; IEP PMID:20404217; IMP PMID:18437150; 3 more
- Ppbp: ISO from CTD PMID:15513305
- Ppia: ISO PMID:32496587
- Prkar1b: ISO PMID:11161799
- Prkca: IAGP PMID:15792354
- Prkcb: IDA PMID:15804434
- Prkcd: IAGP PMID:15792354; IEP PMID:10756122; ISO from CTD PMID:23973649
- Prkce: IAGP PMID:15792354
- Prkg1: IEP PMID:14512447
- Prlhr: ISO PMID:14691196
- Proc: ISO from CTD PMID:22352330
- Pten: ISO from CTD PMID:15646324
- Ptgdr: IEP PMID:31587572
- Ptgds: ISO PMID:11882588
- Ptgis: IEP PMID:18056786; ISO PMID:10577996; ISO PMID:12372404 | susceptibility, ISO PMID:17070428
- Ptgr1: IEP PMID:23172924
- Ptgs2: IAGP PMID:15775781; IAGP PMID:16467505; ISO from CTD PMID:14757778
- Pth: ISO from CTD PMID:1930854; ISO PMID:23460043
- Ptk2: IAGP PMID:12732587; IEP PMID:21068519
- Ptk2b: IEP PMID:21068519 | susceptibility, ISO PMID:18075463
- Ptpn1: ISO from CTD PMID:28899902 | treatment, IEP PMID:29562733; IEP PMID:29859467
- Ptprc: ameliorates, IEP PMID:25715999
- Ptprd: treatment, ISO PMID:26425837
- Ptprj: IAGP PMID:15710778
- Ptpru: susceptibility, ISO PMID:11086029
- Qdpr: IEP PMID:19743417
- Rad51: treatment, IDA PMID:24239235
- Rag1 (recombination activating 1): IMP PMID:23364523
- Ralbp1: ISO from CTD PMID:23821548
- Ramp2: IEP PMID:16450076; ISO PMID:11600589 | susceptibility, ISO PMID:15797661
- Rasgrp3: ISO PMID:19421330
- Rbfox2: IEP PMID:28993448
- Rbp4: ameliorates, IEP PMID:21365528; ISO PMID:25911613 | sexual dimorphism, ISO PMID:20798476
- Reg3g: ISO from CTD PMID:27798352
- Rela: IEP PMID:16840655; ISO from CTD PMID:19018797
- Ren: IDA PMID:16467505; ISO from CTD PMID:1071603; ISO PMID:16138564; 2 more | treatment, IEP PMID:30127255
- Resp18: IMP PMID:29570433
- Resp18<em2Mcwi>: IMP PMID:29570433
- Retn: ISO PMID:12629116
- Rffl: IEP PMID:21357277
- Rgs2: IEP PMID:17986358; ISO PMID:14608379; ISO from CTD PMID:1798635
- Rgs4 (regulator of G-protein signaling 4): treatment, IEP PMID:21825230
- Rgs5: ISO from CTD PMID:1798635 | treatment, IEP PMID:21825230
- Rhoa: IEP PMID:17620967
- Rnls: ISO PMID:21178975; ISO PMID:21617193; ISO PMID:21964580
- Rnpep: IEP PMID:9660082; IMP PMID:3001599
- Rps6kb1: ISO from CTD PMID:19289642
- RT1-Ba: ISO PMID:11798899
- S100b: ISO PMID:21130083
- S1pr1 (sphingosine-1-phosphate receptor 1): disease progression, IAGP PMID:17938382
- Scnn1a: ISO from CTD PMID:11752024 | onset, IEP PMID:23959560
- Scnn1b: ISO from CTD PMID:15174897 | onset, IEP PMID:23959560
- Scnn1g: ISO from CTD PMID:15198480 | onset, IEP PMID:23959560
- Selp: ISO from CTD PMID:15513305
- Serpina1: ISO PMID:10353322
- Serpine1: IEP PMID:11907153; ISO from CTD PMID:21051829; ISO PMID:8355419 | treatment, IDA PMID:16645728
- Serpine2: IEP PMID:12524238
- Serpinf2: ISO PMID:9361364
- Sgk1 (serum/glucocorticoid regulated kinase 1): susceptibility, ISO PMID:16221215
- Sh2b3: IMP PMID:25776069
- Sh2b3<em1Mcwi>: IMP PMID:25776069
- Sirt6: exacerbates, ISO PMID:30894089
- Slc12a2: IDA PMID:21814290; IEP PMID:15020309; ISO from CTD PMID:17259435
- Slc12a3: ISO from CTD PMID:18480177
- Slc26a4 (solute carrier family 26 member 4): ISO PMID:17120771
- Slc2a1: IEP PMID:12771048
- Slc2a3: IEP PMID:7598707
- Slc4a4: IEP PMID:15340004
- Slc5a2: IDA PMID:14506074
- Slc6a18: ISO from CTD PMID:15121838
- Slc6a19: IEP PMID:17264310
- Slc6a2: ISO PMID:17124432; ISO from CTD PMID:22533655
- Slc6a3: IEP PMID:9074541
- Slc8a1: IEP PMID:16343576; ISO PMID:15785003; ISO PMID:15824464
- Slc9a3: IDA PMID:11880335; IDA PMID:12372791
- Sod1: IEP PMID:16716903; ISO PMID:16864745; ISO PMID:17198913; 2 more | treatment, IEP PMID:31572179; ISO PMID:16716903
- Sod2: IDA PMID:16716903; ISO from CTD PMID:11834524
- Sod3: IDA PMID:12600899; ISO from CTD PMID:16864745; ISO PMID:16864745
- Sqstm1: IEP PMID:23499735
- Src: IDA PMID:16157790
- Srf: IDA PMID:16822834
- Sst: IEP PMID:17928643
- Stim1: ISO from CTD PMID:19897708
- Stk11: ISO from CTD PMID:19289642
- Stk39: ISO from CTD PMID:22949526
- Sts: IEP PMID:8539776
- Tac3 (tachykinin precursor 3): IEP PMID:2478257
- Tacr1: ISO from CTD PMID:21294877
- Tacr3: IDA PMID:2471579
- Tbxas1 (thromboxane A synthase 1): IDA PMID:16192456; IDA PMID:9370383
- Tf: ISO PMID:14974364
- Tgfb1: IAGP PMID:11682445; IEP PMID:11907153; IEP PMID:12771048; 4 more
- Tgm2 (transglutaminase 2): ISO from CTD PMID:17898543
- Th: IEP PMID:16650497; ISO from CTD PMID:27659729 | susceptibility, ISO PMID:16636198
- Thbd (thrombomodulin): IEP PMID:12611420; ISO PMID:16095049; ISO PMID:17401180 | treatment, IEP PMID:14737039
- Timp1: IEP PMID:17977875; ISO PMID:19506087; ISO from CTD PMID:21051829
- Tjp2: IEP PMID:17234953
- Tlr3: ISO from CTD PMID:35247710
- Tlr4: ISO from CTD PMID:27292124
- Tnf: IAGP PMID:9590569; ISO from CTD PMID:18605955 | ameliorates, IEP PMID:25715999 | treatment, IMP PMID:16415373
- Tnfrsf11b: severity, ISO PMID:22050177
- Tp53: ISO from CTD PMID:22228705
- Tph2: IMP PMID:36169206
- Tpm1: ISO from CTD PMID:22228705
- Trh: IDA PMID:17227965; ISO from CTD PMID:6350720
- Trhr: IDA PMID:7554113
- Trpc3: ISO from CTD PMID:17351372
- Trpc5: ISO from CTD PMID:17351372
- Ucn (urocortin): ISO PMID:16915033; ISO from CTD PMID:20237592
- Ucn2: ISO PMID:19204182
- Ucp1 (uncoupling protein 1): ISO PMID:17635070
- Ucp2: ISO PMID:15106800; ISO from CTD PMID:16685210 | treatment, IDA PMID:20404217
- Ucp3: IEP PMID:10994754
- Ugcg: treatment, IEP PMID:23528973
- Umod: ISO from CTD PMID:22228705
- Uts2: IDA PMID:14621188; ISO PMID:15201550; ISO from CTD PMID:16160878
- Uts2r: IDA PMID:14621188
- Vav3: ISO from CTD PMID:21115475
- Vcam1: IEP PMID:19080338; ISO from CTD PMID:11834524; ISO PMID:20569722 | disease progression, IAGP PMID:17938382
- Vdr: ISO from CTD PMID:11335187
- Vegfa: ISO PMID:16164572 | treatment, ISO PMID:20630084
- Vhl: ISO PMID:12500216
- Vwf: ISO from CTD PMID:12149661 | treatment, IEP PMID:14737039
- Wnk1: ISO PMID:16301342; ISO from CTD PMID:22949526
- Wnk4: ISO PMID:15110905; ISO from CTD PMID:22949526
- Xdh: IEP PMID:12826072; ISO PMID:18712049 | treatment, IDA PMID:23746952; ISO PMID:18728266
- Xrcc1 (X-ray repair cross complementing 1): susceptibility, ISO PMID:25529925
- Xrcc3 (X-ray repair cross complementing 3): susceptibility, ISO PMID:25529925
- Ywhaz: treatment, IEP PMID:22984478

Shown not to apply (22):
- Add2 : no association, ISO PMID:16497648
- Adora1 : no association, ISO PMID:15257174
- Adora2a : no association, ISO PMID:15257174
- Adra2a : no association, ISO PMID:16636200
- Adrb2 : no association, ISO PMID:17221209
- Agt : no association, ISO PMID:16514903
- Agtr1a : no association, ISO PMID:9456365
- Alad : no association, ISO PMID:11335187
- Aldh2 : no association, ISO PMID:12484509
- Ccl28 : no association, IEP PMID:16840655
- Chga : no association, ISO PMID:20113265
- Clcnkb : no association, ISO PMID:16003175
- Fmo3 : no association, ISO PMID:16324215
- Gnb3 : no association, ISO PMID:16908025
- Htr2a : no association, ISO PMID:15659047
- Klk1 : no association, ISO PMID:15167446
- Lta (lymphotoxin alpha): no association, ISO PMID:15533732
- Nos3 : no association, ISO PMID:10981549
- Pnmt : no association, ISO PMID:17645789
- Sgk1 : no association, ISO PMID:15304560
- Tgfb3 (transforming growth factor, beta 3): no association, ISO PMID:15924806
- Wnk4 : no association, IAGP PMID:12642508
